Structure: lamina propria of prostatic urethra
Species: Mus musculus
Database: Alliance of Genome Resources curated wild-type expression
Description: The lamina propria of prostatic urethra (lprur) (TS:28-28) is the thin mesenchymal/fibroblastic/stromal cell layer of the prostatic urethra located immediately adjacent to the epithelium, between the epithelium and the muscularis mucosa. Contains connective tissue, marked by pro-collagen.
Identifier: EMAPA:32303
Parent terms: part of mesenchymal layer of prostatic urethra
Aspect: anatomical structure

Genes expressed here (14):
- Dnmt1 (DNA methyltransferase 1): (TS28, RNA in situ)
- Dnmt3a (DNA methyltransferase 3A): (TS28, RNA in situ)
- Dnmt3b (DNA methyltransferase 3B): (TS28, RNA in situ)
- Kdm1a (lysine (K)-specific demethylase 1A): (TS28, RNA in situ)
- Lef1 (lymphoid enhancer binding factor 1): (TS28, RNA in situ)
- Rspo4 (R-spondin 4): (TS28, RNA in situ)
- Srd5a2 (steroid 5 alpha-reductase 2): (TS28, RNA in situ) PMID:21936019; (TS28, RNA in situ)
- Wif1 (Wnt inhibitory factor 1): (TS28, RNA in situ)
- Wnt2 (WNT family member 2): (TS28, RNA in situ)
- Wnt4 (WNT family member 4): (TS28, RNA in situ)
- Wnt5a (WNT family member 5A): (TS28, RNA in situ)
- Wnt5b (WNT family member 5B): (TS28, RNA in situ)
- Wnt6 (WNT family member 6): (TS28, RNA in situ)
- Wnt9a (WNT family member 9A): (TS28, RNA in situ)
